Organism: Mus musculus (genes given as human orthologs)
Source: Harmonizome dataset MPO Gene-Phenotype Associations
Set type: phenotype
Association: gene-phenotype associations from phenotyping studies of knockout mice
Measurement: association by various assays depending on phenotype

Genes (33):
HSPG2, COL2A1, PTHLH, LTBP3, COL11A1, ANTXR1, GALC, FOS, SMPD3, VDR, SLC37A4, DMP1, ITGB2, SLC39A13, TRAF6, TCIRG1, LRRK1, PTPRC, RECQL4, SUMF1, CAV1, HCST, PHEX, BGN, FGFR3,
CYP27B1, INPP5D, MITF, HAPLN1, TNFSF11, FGF23, ACP5, ALPL

Gene set: abnormal long bone metaphysis morphology
any structural anomaly of the conical section of bone between the epiphysis and diaphysis of the long bones; this section grows during childhood and juvenile stages and is completely ossified in adults (Mammalian Phenotype Ontology, MP_0000133)
Link: http://www.informatics.jax.org/searches/Phat.cgi?id=MP:0000133
